# PMC7854722-41598 2021 82634 MOESM1 ESM.docx-0-NANOG NANOG

Organism: Homo sapiens
Source: Enrichr library Rummagene transcription factors
Set type: gene sets mined from supplementary tables of open-access papers
Resource: https://rummagene.com/

Genes (17):
- AOC3 (amine oxidase copper containing 3)
- CD44 (CD44 molecule (IN blood group))
- FOXD3 (forkhead box D3)
- GAPDH (glyceraldehyde-3-phosphate dehydrogenase)
- ITGA4 (integrin subunit alpha 4)
- PDK3 (pyruvate dehydrogenase kinase 3)
- PROM1 (prominin 1)
- PTGS2 (prostaglandin-endoperoxide synthase 2)
- RPL23 (ribosomal protein L23)
- SERPINB2 (serpin family B member 2)
- SNAI1 (snail family transcriptional repressor 1)
- SNAI2 (snail family transcriptional repressor 2)
- SOX2 (SRY-box transcription factor 2)
- SPOCK1 (SPARC (osteonectin), cwcv and kazal like domains proteoglycan 1)
- TWIST1 (twist family bHLH transcription factor 1)
- TWIST2 (twist family bHLH transcription factor 2)
- ZEB1 (zinc finger E-box binding homeobox 1)

Study: PMC7854722
